Disease: early-onset obesity, adrenal insufficiency, and red hair
Species: Homo sapiens
Database: Alliance of Genome Resources disease annotations
Description: A syndrome that is characterized by early-onset obesity due to severe hyperphagia, pigmentary abnormalities, mainly pale skin and red hair, and secondary hypocortisolism and that has material basis in homozygous or compound heterozygous mutation in the POMC gene on chromosome 2p23.
Identifier: DOID:0051068
Synonyms: OBAIRH; obesity, adrenal insufficiency, and red hair due to POMC deficiency; OBESITY DUE TO PRO-OPIOMELANOCORTIN DEFICIENCY; OBESITY, EARLY-ONSET, WITH ADRENAL INSUFFICIENCY AND RED HAIR; POMC deficiency; POMC-related condition
Parent terms: is a autosomal recessive disease; is a syndrome; is a Adrenal Insufficiency; is a obesity
Evidence codes: IAGP association of genotype and phenotype

Associated genes (1):
- POMC (proopiomelanocortin): implicated, IAGP
